# Osteoarthritis

Organism: Homo sapiens
Source: Harmonizome dataset DISEASES Curated Gene-Disease Association Evidence Scores 2025
Set type: disease
Association: gene-disease associations by integrating evidence from manual literature curation
Measurement: association by literature curation

A progressive, degenerative joint disease, the most common form of arthritis, especially in older persons. The disease is thought to result not from the aging process but from biochemical changes and biomechanical stresses affecting articular cartilage. In the foreign literature it is often called osteoarthrosis deformans. (Experimental Factor Ontology, EFO_0002506)

Genes (7):
- ASTN2 (astrotactin 2)
- NCOA3 (nuclear receptor coactivator 3)
- COL11A1 (collagen type XI alpha 1 chain)
- ALDH1A2 (aldehyde dehydrogenase 1 family member A2)
- MCF2L (MCF.2 cell line derived transforming sequence like)
- DOT1L (DOT1 like histone lysine methyltransferase)
- GDF5 (growth differentiation factor 5)
